3'-5'-exodeoxyribonuclease activity (GO:0008296)
Saccharomyces cerevisiae, YeastEnrichr library GO Molecular Function 2018

Set type: genes annotated to a Gene Ontology molecular function

Genes (9):
DPB4, POL3, POL31, POL32, APN2, POL2, YBL055C, DPB3, APN1
